Set: regulation of signal transduction (GO:0009966)
Species: Saccharomyces cerevisiae
Database: YeastEnrichr library GO Biological Process 2018
Set type: genes annotated to a Gene Ontology biological process

Genes (11):
- ACK1 (Ack1p)
- AFR1 (Afr1p)
- FRQ1 (frequenin)
- PMT1 (dolichyl-phosphate-mannose-protein mannosyltransferase PMT1)
- PMT2 (dolichyl-phosphate-mannose-protein mannosyltransferase PMT2)
- PMT4 (dolichyl-phosphate-mannose-protein mannosyltransferase)
- SKN7 (kinase-regulated stress-responsive transcription factor SKN7)
- YAP1 (DNA-binding transcription factor YAP1)
- YDL057W (uncharacterized protein)
- YJU3 (acylglycerol lipase)
- YPT1 (Rab family GTPase YPT1)
